BL9584 (ELF4)
Homo sapiens, Harmonizome dataset NURSA Protein Complexes

Set type: protein complex
Association: protein-protein complex associations by identification of protein in complex recovered using IP-MS
Measurement: protein complex by immuno-precipitation followed by mass spectrometry

Genes (98):
ACTB, AGPAT1, API5, CCAR2, CCT2, CCT4, CDC42BPG, CDC5L, CLIP1, DBT, DCD, DDB1, DDX17, DDX5, DLST, DSP, EEF1A1, EEF1G, ELF4, EMSY, ENPP2, EPAS1, FANCA, FANCE, FANCG,
FLNA, FRYL, GSTP1, GTF2I, HCFC1, HDAC1, HNRNPH1, HNRNPK, HNRNPM, HNRNPU, HSP90AA1, HSP90AB1, HSPA1A, HSPA4, HSPA5, HSPA6, HSPA8, HSPB1, IRF2, KDM1A, KNSTRN, KPNB1, LMNA, MAD1L1, MAP4,
MATR3, MDC1, MKI67, MOCOS, MTREX, MYH9, NOLC1, NUCLEOLIN, NUMA1, PARP1, PBRM1, PCBP1, PCBP2, POLDIP3, POLR1E, POLR2A, PPP1CB, PPP1R12A, PRPF19, PRRC2C, RBBP5, RBBP8, RPLP0, RUVBL1, RUVBL2,
SETD1A, SFPQ, SMARCC1, SMARCE1, SPAG5, SPTAN1, SYNCRIP, TBC1D5, TCOF1, TOP2A, TOP2B, TPR, TRIM21, TRIP13, TUBA1C, TUBB, TUBB2B, TUBB3, TUBB4B, VIM, VPS35, YEATS2, ZMYM2
